EIF3J (Homo sapiens): relations recorded in curated interaction databases

EIF3J interacts with ABCE1 (IntAct/BioGRID) [PMID 32296183, 35271311]; AHCY (IntAct) [PMID 28877994]; AHR (BioGRID) [PMID 33961781]; ARL6IP4 (IntAct/BioGRID) [PMID 26186194, 28514442, 33961781]; ATG4B (BioGRID) [PMID 35271311]; ATP2A3 (BioGRID) [PMID 33961781]; B3GNT2 (BioGRID) [PMID 33961781]; BAP1 (BioGRID) [PMID 35446349]; BBS1 (BioGRID) [PMID 33961781]; BMI1 (IntAct/BioGRID) [PMID 34316702]; BRD4 (BioGRID) [PMID 32416067]; CALR (BioGRID) [PMID 35831314]; CAPZB (BioGRID) [PMID 35271311]; CASP3 (HPRD) [PMID 10672017]; CCNF (BioGRID) [PMID 36114006]; CD74 (IntAct/BioGRID) [PMID 30833792]; CES2 (BioGRID) [PMID 33961781]; CFTR (IntAct) [PMID 36012204]; CSNK1A1 (BioGRID) [PMID 27684187]; CSNK2A1 (IntAct/BioGRID) [PMID 22113938, 25852190, 32707033, 33961781, 35271311, 36736316]; CSNK2A2 (IntAct/BioGRID) [PMID 23455922, 26186194, 28514442, 32707033, 33961781, 35271311 and 1 more]; CSNK2A3 (BioGRID) [PMID 36736316]; CSNK2B (BioGRID) [PMID 33961781, 35271311]; CTNNB1 (BioGRID) [PMID 27684187]; CTTN (IntAct) [PMID 28877994].
EIF3J interacts with CYP1A1 (IntAct/BioGRID) [PMID 28514442, 33961781]; DCAF15 (BioGRID) [PMID 31452512]; DDX3X (BioGRID) [PMID 18628297, 35831314]; DDX60 (IntAct/BioGRID) [PMID 30833792]; DPYSL2 (BioGRID) [PMID 22863883]; DRG1 (BioGRID) [PMID 35271311]; DUX4 (IntAct/BioGRID) [PMID 26816005]; EFTUD2 (BioGRID) [PMID 28515276]; EIF3A (IntAct/DIP/BioGRID/HPRD) [PMID 9822659, 14519125, 15946946, 18599441, 23623729, 35831314]; EIF3B (IntAct/DIP/BioGRID/HPRD) [PMID 9822659, 14519125, 14688252, 15946946, 18599441, 18628297 and 2 more]; EIF3C (IntAct/DIP/BioGRID/HPRD) [PMID 9822659, 14519125, 15946946, 18599441, 23623729, 35831314]; EIF3D (IntAct/DIP/BioGRID/HPRD) [PMID 9822659, 14519125, 18599441, 22190034, 35831314]; EIF3E (IntAct/DIP/BioGRID/HPRD) [PMID 9822659, 14519125, 17403899, 18599441, 23623729, 26496610 and 1 more]; EIF3F (IntAct/DIP/BioGRID/HPRD) [PMID 9822659, 14519125, 18599441, 19615732, 23623729]; EIF3G (IntAct/DIP/BioGRID/HPRD) [PMID 9822659, 14519125, 14688252, 18599441, 35271311, 35831314]; EIF3H (IntAct/DIP/BioGRID/HPRD) [PMID 9822659, 14519125, 18599441, 19615732, 23623729, 35831314]; EIF3I (IntAct/DIP/BioGRID/HPRD) [PMID 9822659, 14519125, 14688252, 18599441, 26186194, 28514442 and 2 more]; EIF3K (IntAct/DIP/BioGRID/HPRD) [PMID 14519125, 18599441, 23623729, 35271311, 35831314]; EIF3L (IntAct/DIP/BioGRID) [PMID 18599441, 23623729, 35831314]; EIF3M (IntAct/DIP/BioGRID) [PMID 17403899, 18599441, 23623729, 35831314]; EIF4B (BioGRID) [PMID 29228324]; EIF4G1 (IntAct/BioGRID) [PMID 16932749, 17322308, 24248602]; EIF4G2 (IntAct) [PMID 16932749]; EIF5 (BioGRID) [PMID 35271311]; EIF6 (BioGRID) [PMID 15946946].
EIF3J interacts with EMC9 (BioGRID) [PMID 35271311]; EP300 (BioGRID) [PMID 33742100]; ESR1 (IntAct/BioGRID) [PMID 31527615]; FAM133A (BioGRID) [PMID 33961781]; FGB (IntAct/BioGRID) [PMID 28514442, 33961781]; G3BP1 (BioGRID) [PMID 26777405]; G3BP2 (BioGRID) [PMID 35271311]; GNB5 (IntAct/HPRD) [PMID 16169070]; GOLM1 (IntAct/BioGRID/HPRD) [PMID 16169070]; GTF2E2 (IntAct/BioGRID) [PMID 28514442, 33961781]; HECW2 (BioGRID) [PMID 24163370]; HNRNPH1 (BioGRID) [PMID 26760575]; HNRNPU (BioGRID) [PMID 26344197]; HSPA8 (BioGRID) [PMID 32687490]; IFRD2 (IntAct/BioGRID) [PMID 28514442, 33961781]; IGF2R (BioGRID) [PMID 33961781]; JUNB (BioGRID) [PMID 33961781]; KIFBP (BioGRID) [PMID 33961781]; LRRK2 (IntAct) [PMID 24947832]; MAGED1 (IntAct/BioGRID/HPRD) [PMID 16169070]; MAPT (IntAct) [PMID 26269332, 35063084]; MED17 (BioGRID) [PMID 33961781]; METTL3 (BioGRID) [PMID 30232453]; MILR1 (BioGRID) [PMID 33961781]; MSX2 (BioGRID) [PMID 35356984].
EIF3J interacts with NAPA (IntAct) [PMID 28877994]; NAPG (IntAct) [PMID 28877994]; NCBP2 (IntAct) [PMID 26382858]; NF2 (BioGRID) [PMID 26549023]; NFE2L2 (IntAct/BioGRID) [PMID 32911434]; NTRK1 (BioGRID) [PMID 25921289]; P2RY6 (IntAct/BioGRID) [PMID 30833792]; PDCD7 (IntAct/BioGRID) [PMID 30021884]; PDZD8 (BioGRID) [PMID 35271311]; PHGDH (IntAct) [PMID 28877994]; PLEKHA7 (IntAct) [PMID 28877994]; PNKD (IntAct/BioGRID) [PMID 26186194, 28514442]; PPP4R3B (BioGRID) [PMID 35831314]; PRKN (BioGRID) [PMID 35256949]; PSPC1 (BioGRID) [PMID 35271311]; RAB5A (IntAct/BioGRID) [PMID 31980649]; RACK1 (BioGRID) [PMID 35271311]; RBM39 (BioGRID) [PMID 35271311]; RBM42 (BioGRID) [PMID 35271311]; RBM8A (BioGRID) [PMID 35271311]; RHOD (BioGRID) [PMID 33961781]; RNF113A (BioGRID) [PMID 33961781]; RNF31 (BioGRID) [PMID 33961781]; RNF4 (BioGRID) [PMID 33961781]; RPL5 (BioGRID) [PMID 35271311].
EIF3J interacts with RPN1 (IntAct) [PMID 28877994]; RPRD1B (IntAct) [PMID 28877994]; RPS11 (BioGRID) [PMID 35271311]; RPS16 (BioGRID) [PMID 35271311]; RPS24 (BioGRID) [PMID 34079125]; RPSA (IntAct) [PMID 28877994]; RRBP1 (IntAct) [PMID 28877994]; RSPRY1 (IntAct) [PMID 28877994]; SAFB (IntAct) [PMID 28877994]; SDC4 (IntAct) [PMID 28877994]; SEC13 (IntAct) [PMID 28877994]; SEC23A (IntAct) [PMID 28877994]; SEC23B (IntAct) [PMID 28877994]; SEC24C (IntAct) [PMID 28877994]; SEH1L (IntAct) [PMID 28877994]; SEMA7A (IntAct) [PMID 28877994]; SEPHS1 (IntAct) [PMID 28877994]; SEPTIN2 (IntAct) [PMID 28877994]; SEPTIN7 (IntAct) [PMID 28877994]; SERPINH1 (IntAct) [PMID 28877994]; SET (IntAct) [PMID 28877994]; SETD1A (IntAct) [PMID 28877994]; SF1 (IntAct) [PMID 28877994]; SFN (IntAct/BioGRID) [PMID 36931259]; SFPQ (IntAct) [PMID 28877994].
EIF3J interacts with SGF29 (IntAct) [PMID 28877994]; SGTA (IntAct) [PMID 28877994]; SH3GL1 (IntAct) [PMID 28877994]; SH3KBP1 (IntAct) [PMID 28877994]; SHKBP1 (IntAct) [PMID 28877994]; SIAH1 (HPRD) [PMID 9822659]; SIPA1L3 (IntAct) [PMID 28877994]; SLBP (IntAct) [PMID 28877994]; SMAD4 (BioGRID) [PMID 33961781]; SMN1 (IntAct) [PMID 28877994]; SMN2 (IntAct) [PMID 28877994]; SMTN (IntAct) [PMID 28877994]; SNRNP70 (IntAct) [PMID 28877994]; SNW1 (IntAct) [PMID 28877994]; SNX9 (IntAct) [PMID 28877994]; SORBS1 (IntAct) [PMID 28877994]; SORBS2 (IntAct) [PMID 28877994]; SPDL1 (BioGRID) [PMID 30258100]; SPINT1 (IntAct) [PMID 28877994]; SPTAN1 (IntAct) [PMID 28877994]; SPTBN1 (IntAct) [PMID 28877994]; SQSTM1 (IntAct) [PMID 28877994]; SRC (IntAct) [PMID 28877994]; SRP19 (BioGRID) [PMID 35271311]; SRP68 (BioGRID) [PMID 35271311].
EIF3J interacts with SRP72 (BioGRID) [PMID 35271311]; SRP9 (BioGRID) [PMID 35271311]; SRRM2 (IntAct) [PMID 28877994]; SRRT (IntAct) [PMID 28877994]; SSR1 (IntAct) [PMID 28877994]; STOML2 (IntAct) [PMID 28877994]; STON2 (IntAct) [PMID 28877994]; SUZ12 (BioGRID) [PMID 27634302]; TADA3 (IntAct/BioGRID/HPRD) [PMID 16169070]; TOP1 (BioGRID) [PMID 35271311]; TPD52L1 (IntAct/BioGRID/HPRD) [PMID 16169070]; TRIM67 (BioGRID) [PMID 36215168]; TTC1 (BioGRID) [PMID 22863883]; UBE2M (BioGRID) [PMID 28581483]; UBR7 (BioGRID) [PMID 29511261]; VCP (BioGRID) [PMID 35562734]; VILL (IntAct/BioGRID) [PMID 30021884]; WWP2 (BioGRID) [PMID 31048545]; XRCC5 (BioGRID) [PMID 22863883]; ZBTB2 (BioGRID) [PMID 33961781]; ZNF174 (BioGRID) [PMID 33961781]; ZRANB1 (BioGRID) [PMID 35944360].
EIF3J is in a complex with EIF3A (IntAct/CORUM) [PMID 14519125, 14681455, 14688252, 16920360, 17322308]; EIF3B (IntAct/CORUM) [PMID 14519125, 14681455, 14688252, 16920360, 17322308]; EIF3C (IntAct/CORUM) [PMID 14519125, 14681455, 16920360, 17322308]; EIF3D (IntAct/CORUM) [PMID 14519125, 14681455, 16920360, 17322308]; EIF3E (IntAct/CORUM) [PMID 14519125, 14681455, 16920360, 17322308]; EIF3F (IntAct/CORUM) [PMID 14519125, 14681455, 16920360, 17322308]; EIF3G (IntAct/CORUM) [PMID 14519125, 14681455, 14688252, 16920360, 17322308]; EIF3H (IntAct/CORUM) [PMID 14519125, 14681455, 16920360, 17322308]; EIF3I (IntAct/CORUM) [PMID 14519125, 14681455, 14688252, 16920360, 17322308]; EIF3K (IntAct/CORUM) [PMID 14519125, 14681455, 16920360, 17322308]; EIF3L (IntAct/CORUM) [PMID 14519125, 14681455, 16920360, 17322308]; EIF3M (IntAct/CORUM) [PMID 14681455, 16920360, 17322308].